Organism: Homo sapiens
Source: Human Phenotype Ontology gene annotations

Genes with this phenotype in their diseases (11):
- BFSP1 (beaded filament structural protein 1): cataract 33 (OMIM:611391, 3/3)
- COL18A1 (collagen type XVIII alpha 1 chain): Knobloch syndrome 1 (OMIM:267750, 6/12)
- CRYGS (crystallin gamma S): cataract 20 multiple types (OMIM:116100, 14/14)
- FZD5 (frizzled class receptor 5): microphthalmia/coloboma 11 (OMIM:620731, 1/3)
- HYAL2 (hyaluronidase 2): Muggenthaler-Chowdhury-Chioza syndrome (OMIM:621063, 1/1)
- KIAA1549 (KIAA1549): retinitis pigmentosa 86 (OMIM:618613, 1/3)
- MIP (major intrinsic protein of lens fiber): cataract 15 multiple types (OMIM:615274, 1/18)
- NF2 (NF2, moesin-ezrin-radixin like (MERLIN) tumor suppressor): Full NF2-related schwannomatosis (ORPHA:637, occasional); NF2-related schwannomatosis (OMIM:101000, 17/45)
- NR6A1 (nuclear receptor subfamily 6 group A member 1): oculovertebral syndrome (OMIM:621277, 2/2)
- UBAP1L (ubiquitin associated protein 1 like): Zeitz-Han retinal dystrophy (OMIM:621558, 2/2)
- ZNF408 (zinc finger protein 408): exudative vitreoretinopathy 6 (OMIM:616468, 1/6)

Further genes annotated to more specific terms (4):
- OCRL (OCRL inositol polyphosphate-5-phosphatase)
- OPA3 (outer mitochondrial membrane lipid metabolism regulator OPA3)
- PAK2 (p21 (RAC1) activated kinase 2)
- PANK4 (pantothenate kinase 4 (inactive))

Phenotype: Cortical cataract
A cataract which affects the layer of the lens surrounding the nucleus, i.e., the lens cortex. It is identified by its unique wedge or spoke appearance.
Identifier: HP:0100019
Parent terms: is a Zonular cataract
Child terms with annotated genes: Anterior cortical cataract (2); Posterior cortical cataract (3)
